Organism: Xenopus tropicalis
Source: Gene Ontology annotations
Aspect: molecular function
Evidence codes: IBA biological aspect of ancestor; IEA electronic annotation

Genes annotated directly (2):
- pcca: enables, IEA; IBA
- pccb: enables, IEA; IBA

GO term: propionyl-CoA carboxylase activity
Catalysis of the reaction: ATP + propanoyl-CoA + HCO3- = ADP + phosphate + (S)-methylmalonyl-CoA.
Identifier: GO:0004658
Parent terms: is a CoA carboxylase activity
